Organism: Homo sapiens
Source: Harmonizome dataset CTD Gene-Chemical Interactions
Set type: chemical
Association: gene-chemical associations by manual literature curation
Measurement: association by literature curation

Genes (10):
BAX, BIRC2, BIRC5, EGFR, IKBKB, NAIP, NFKB1, NFKBIA, RELA, SP1

Gene set: EKB 569
Link: http://ctdbase.org/detail.go?type=chem&acc=C413879
